Organism: Homo sapiens
Source: ChIP-Atlas target genes
Method: ChIP-seq peaks within 1 kb of the transcription start site, averaged over public experiments; at most 1,000 genes are listed

Genes ranked by mean peak score (1000):
NPAS4, IQSEC3, XKR7, HTR5A, RANBP3, INSM2, CPLX2, RAB37, CELSR3, L1CAM, CHGB, GLRA1, MTRNR2L2, LEMD3, BARHL1, SCRT1, EPHA10, GCFC2, PMS2, AIMP2, MAPK8IP2, NTSR2, SNAP25, RNF130, HMGA1,
CCDC92B, CDIP1, MTRNR2L8, KATNA1, PTPRS, HEMK2, KLF11, RMND5A, BCL7C, CMTR2, HES3, HDAC2, CHRNB2, RBM28, DNAJC11, PIK3R3, DTD2, USP14, ANKRD36, EVI5, CEP295, KCNK12, MMP24, DNAJC6, PET117,
KAT14, HBQ1, PCNA, ODC1, ANKRD36C, HDAC4, ENOSF1, MFF, KDM3A, UNC80, ABCC6, MIPOL1, RFC1, XKR9, LACTB2, HPCA, TIGD1, EIF4E2, PHF3, HSPE1-MOB4, HSPE1, HSPD1, KIAA1958, HSDL2-AS1, PUM2,
OGDHL, AGPS, EPM2A, CPQ, E2F6, SRRM3, SLC7A6OS, PRMT7, PGRMC2, HECTD1, NPPB, SAYSD1, STK25, PTP4A2, LHFPL5, VRK2, IKZF3, TOMM34, AATF, WASHC1, RRP1B, HSF2BP, WTAP, SOD2, RPL31,
RABGGTA, OSBPL8, RBM18, MRRF, LMCD1, GTF3C3, UTP11, MARCHF4, THNSL1, OPRM1, STX16, ZCCHC7, NOC3L, GRM1, SST, TRIM44, ITPRID2, LTV1, DHRS4L2, H4C12, TCAIM, SCFD1, GTF3A, COPS6, SCRT2,
CTNNB1, PGBD5, DIABLO, ARFGAP3, TMEM106B, PNPT1, NBPF1, HES6, PSMA1, PDE3B, SNRPB2, PTDSS1, MTERF3, NSFL1C, SLC25A10, RAD50, ZSWIM7, TTC19, FAAP20, BRMS1L, CCNL1, NRL, DCAF11, AIP, ACBD6,
EFCAB13, ABCA3, ZFYVE27, SLC25A21, CDC16, HLCS, UBE2Q1, LACC1, CCDC122, AHI1, TINF2, EBAG9, KANSL3, DYNLT2, ERMARD, WDR35, STXBP6, CERS6, ACAD9, MIA2, SRSF6, ATP5F1E, ATP5MC2, HEATR5A, GRIA2,
METTL9, EIF2S2, EIF4A3, CDK5RAP1, USPL1, POLE4, HMGB1, GDAP1L1, LAMP1, MTF2, VGF, RSPH3, THOC3, RIOK2, PHYHIPL, PCMTD2, NCK1, VPS29, RAD9B, SLC12A5, SPOP, SCGN, RMDN2, MLH3, SMIM26,
PLD6, GOPC, CDCA7, DCP1A, DNAH14, PPP1R3C, KPNB1, ARL6IP1, MED31, C17orf100, MMAA, GPCPD1, PMVK, NAGK, LRRC59, SLC25A13, HM13, REX1BD, PDHB, ANAPC11, ALYREF, THUMPD2, C10orf88, ZC3H6, CFDP1,
TMEM242, RAP2B, FAAH, CCDC88A, SUPT3H, GOLGA8A, VWC2L, CCNC, ZNF337, H4C11, WDR43, RANBP2, CD302, RAB4A, MTHFD2, MTHFS, GNPDA2, MRPL21, IGHMBP2, HDDC2, DDX1, TMEM186, PMM2, FANCL, PPM1M,
FUS, NOL7, BCL7B, NDUFAF5, ESF1, CLVS1, ZNF280D, POLR2J3, PDE1C, PGCKA1, ANKHD1-EIF4EBP3, ANKHD1, FOXRED2, CCNJ, PSMF1, GMNN, FAM227B, DTWD1, ERLIN1, RPP21, POLR1B, TUBGCP3, LUC7L, EDEM2, ZSCAN30,
RDH14, PSMG1, SNX5, NPRL2, MGME1, ENO1, CYB561D2, PLEKHG4, CRNKL1, CFAP61, TRDMT1, TASOR, AKAP10, GDI2, FERMT1, TRMO, SLC25A36, RBM12, NME6, CPNE1, URGCP, UBE2D4, PTPRN, GGA2, ESYT3,
TSEN54, CASKIN2, TMEM169, PECR, LOC112694756, TRMT6, TENT4B, MCM8, CSTF1, AURKA, THUMPD1, FOXJ3, CRLS1, CCDC66, SMG1, SEH1L, NAA20, CKLF-CMTM1, CKLF, CACYBP, THUMPD3, MSH5, MRPL17, CCT2, METTL5,
ANKAR, PYURF, PIGY, HERC3, HHIPL1, CCDC85C, MRPL3, AAR2, PPP1CB, OSTM1, GMCL1, UGGT1, LRP2BP, CNPY3, ANKRD37, AK2, ROMO1, NFS1, FAM177A1, SLC3A2, POLR2C, BICDL1, ANKRD36B, DHDDS, LCLAT1,
SARAF, NOP14, GRK4, C6orf136, TOP1, DHRS4, GGACT, SLBP, MRS2, ADGRG6, STMN3, DR1, COG7, ACYP2, ANK1, WRNIP1, SLC35F5, RAMAC, HEATR3, EML4, TBCD, RNF227, HNRNPF, EIF3B, ZFPM1,
TEX10, SMARCAL1, GLS2, C14orf119, AMMECR1L, ACIN1, TOP3B, MOGAT1, TMX3, PRKDC, MNAT1, MCM4, CCDC102B, BMS1, RPS6, PODXL2, PDXDC1, AKAIN1, CCDC88C, ZNF248, FITM2, FAM185A, CNTLN, NSUN5, CCDC83,
CALM2, SPAG16, SLC39A3, NHLRC1, GDAP1, COPS7A, WDR36, CISD1, ADI1, SLC38A1, MPHOSPH10, MCEE, DNA2, CHGA, SVOP, RTF2, AEBP2, H1-4, FANCA, COCH, RCBTB2, CNTRL, CFL2, C5, RNF146,
PERP, ELOVL3, SF3A2, PLEKHJ1, HS3ST2, ACTR5, NANP, ZNF23, TRMT11, SNRPB, RABGEF1, NAPB, CTXN1, RNASEH1, KIAA1586, ARPP19, MAPK8, TRIM67, HLTF, POLR3E, ZNF18, XYLB, SAR1B, RAB11FIP5, PITHD1,
PAQR7, AGGF1, SPAG4, PSMD12, NUCLEOLIN, L3HYPDH, JKAMP, EPHX2, CWC25, ACSL3, OXA1L, C6orf89, TOMM5, NCOA5, ZNF644, TTLL4, OXSM, NGLY1, N4BP2, AVEN, THEM6, RFX3, RAD9A, PIGF, MESP2,
FMNL3, EAPP, CRIPT, ZNF638, TMEM248, STK4, SDC4, NFKBIA, NEK3, ANO10, ABHD5, UBE2D3, STX18, CISD2, SRSF2, RAD54L2, NDUFA10, MFSD11, FIGNL1, CIMIP6, RPLP1, NDUFAF1, ASCC3, SPG11, RICTOR,
CASC3, C7orf25, IPO4, CALM1, ZFR, SLC36A4, NPM1, EBPL, SPMIP6, ABT1, SGTA, PEX3, ITGB3BP, FRG1, EFCAB7, AGK, ADAT2, SRP54, NDUFC2-KCTD14, NDUFC2, SLC35A3, PTPN2, PCIF1, MEX3D, GOLGA4,
CYB5R4, ZNF843, WDSUB1, LONP2, LAP3, CEP68, AGL, ABCC11, YTHDF1, TTPAL, PGLS, MAT2A, LDHA, JAK2, IGFBP4, EXD1, CHP1, UBE2Z, TSEN15, GPR78, TOB1, TCFL5, RGPD8, RGPD6, RGPD5,
PBLD, HNRNPH3, ERLIN2, ZNF84, STEAP1, ZFP1, STAMBP, SPATA7, CDK5RAP3, ZNF420, FASTKD4, TAF3, SPTSSA, SEZ6, PHF20, GOT2, FRA10AC1, DIS3L2, DCPS, CHAMP1, TMEM268, TBC1D15, RPL5, MTIF2, LYPLAL1,
GINS1, CLN6, WASHC4, TEX14, SNF8, SLC7A5, RAD51C, NUDT15, NHEJ1, GCA, CNPPD1, CLCN7, HAPSTR1, RALGAPA1, PSMD3, TBC1D13, SLTM, PKP4, LATS1, INPP1, DUSP28, ATIC, ANKMY1, ZNF780B, UCKL1,
TDRKH, RBL1, MARCHF8, LRRC37A3, VTA1, PRORP, PPP2R3C, NMBR, KAAG1, DCDC2, TEFM, SCAPER, PDP2, ISM2, HMGCS1, ATP5MC3, AHR, USP4, TENT4A, DNPH1, NUDT4, IVNS1ABP, ZC3H7A, SRSF1, FARSB,
DDX50, CCN2, XKR4, SCG3, RRBP1, PITRM1, ASAP1, AKR1A1, TM9SF1, NUDC, NRF1, MLLT1, DENND6A, SRPRB, SRP19, PTP4A1, POLR3G, MRTFB, MBLAC2, ATRN, XRN2, SUMF2, SRPK1, RUVBL1, PIP4P1,
EEFSEC, ABRAXAS1, TMEM181, IARS1, ERCC4, ZNF451, SRD5A3, PHACTR2, NDUFV2, KIF27, CDC5L, ARL2BP, ACSL6, ZSCAN9, TRAPPC2L, TARS3, NFATC3, KIZ, GALNS, MTMR2, COA7, ZNF219, SIK2, RIMKLA, NID1,
MRPL40, HIRA, FOCAD, FAN1, DYRK4, ZNF589, ZBTB35, MRPS35, HMGN3, GEMIN7, C5orf24, ZNF33A, SULT6B1, R3HDM2, NT5DC1, ITGAV, GPR176, CEBPZOS, BNIP3, TMEM230, RBKS, NUBP1, MRPL20, DYNC1I2, DCBLD2,
BABAM2, SUGP2, SCAF11, MRM3, MAP2K2, LDAH, GLOD4, ARMC6, ANKEF1, USP37, RMND1, RIF1, RAB3GAP2, NOL10, MPV17L, MED4, GZF1, CNOT9, ATP7B, DCPH1, ALG11, ZNRF2, TUBA1B, PGM2, NFAT5,
EEF1AKMT1, C15orf61, ARL14EP, ZGPAT, SPRYD7, SDHAF3, NUP62, KNOP1, KANK1, IL4I1, DPY19L4, ATF5, ARFRP1, ZC3H14, NFKBIZ, GTF3C4, FAM53C, EPB41L4B, DUSP22, DDX31, CDC25C, CCDC43, TBC1D19, RBMS1, GATAD2A,
CCNDBP1, VPS33A, IFT56, SEZ6L2, PCCB, MTR, MRPS5, LUC7L3, ASPHD1, TVP23C, POLG2, FABP5, DNAJA2, CDC37L1, FAABTP, RNF145, PPT1, HLF, DGCR8, TOLLIP, SLC8B1, NT5C, MCUR1, DNER, DCBLD1,
CLTC, ZBTB4, STT3B, SERPINB1, POLR2A, MRPL53, EEF1AKMT4-ECE2, EEF1AKMT4, CPPED1, ALG3, EZH1, ARHGDIA, TBC1D31, PIP4P2, PIAS2, OLA1, MORN2, KATNAL2, DHX57, CHRM4, ATP6V1B2, ALDH3A2, ZNF341, TIPIN, NXPE3,
FBXO33, ZNG1B, ZKSCAN2, PM20D2, PIGU, MTHFD1L, MEST, MAPK14, HPS5, GTF2H1, GPR158, EXOC2, CRH, COG6, CCDC91, WASHC2C, VPS16, RUSF1, PLLP, PEDS1-UBE2V1, PEDS1, PCED1A, LAMTOR5, G6PC3, UTP18,
SENP6, RPS7, PTPDC1, PIMREG, PCNX4, NDUFS3, MBTD1, MARCHF7, KBTBD4, ATAD2B, ARL17B, ARL17A, ZNF783, RPIA, PALB2, NUF2, FZD6, EFTUD2, EFHD1, DCTN5, DNAAF19, C5orf63, C1QBP, TMEM42, SEC23A,
MLXIP, KDM1A, FNIP2, ZKSCAN8, UQCC1, SERINC3, PRR3, PDE7A, MTG1, LRRC61, GNL1, DELE1, ACTR3C, ZNF773, SLC25A32, RBBP9, MEMO1, DCAF13, CPE, USP31, TAMM41, EIF2B3, ZCWPW1, MEPCE, HAAO,
E2F3, DNAJC27, CCDC90B, ASNSD1, ASDURF, AMACR, SLC35B3, SEC62, CROT, PTPN1, PRKN, PACRG, NCKAP1, EFR3A, CCDC146, NDUFA12, NAT10, MAP1LC3B, LOC100287896, LIPT2, FBXO31, CEP192, CCDC34, ATR, SP5,
LYSMD2, EPCAM, ZNG1A, AP3B2, ALG5, ABCB6, ZBTB9, TMEM18, TAF7, PRKAR1A, PMS1, ORMDL1, NFYB, MRPL39, LSM5, KCTD5, ETAA1, DYRK3, ADIPOR2, YAE1, XRCC5, STAT1, RPP38, PRPF38B, PHOSPHO2,
PFN2, MSH6, MED23, HERPUD2, FAM133B, CFAP210, AGPAT5, TRIM8, TMEM131, SMPDL3A, RUBCN, KRI1, GGCT, FYTTD1, EEA1, CDS2, ARL5A, ALKBH2, UBR4, SNAI1, SMC5, SH3YL1, PTEN, PPFIA3, MARS2,
KLLN, HNF4G, HEXA, ETNK1, ERN1, C19orf73, AQP11, ACVR1C, ACP1, TRA2B, SIAH1, RSL1D1, RPS3A, RNF103, NME1-NME2, NME1, NDUFAB1, NCAPG, H2BC17, H2AC17, GRM2, FBXO4, DUSP7, DPH6, DHX40,
BAZ1A, ACBD3, UGP2, SLC25A40, PHF10, ORC4, MBD5, DBF4, CETN3, CASD1, ASCC1, ARSG, ANAPC16, SNX14, SMAD5, RILPL1, POGK, MCAT, HACE1, BTG3, ATP2A2, TRIP4, PSMD8, PRMT2, PNN

Factor: LBX2 (ladybird homeobox 2)
